Avicularia aurantiaca: curated Gene Ontology annotations
Source: UniProt-GOA
Evidence codes: EXP inferred from experiment

extracellular region (cellular component, GO:0005576)
- A0A3F2YLP5 (Kappa-theraphotoxin-Aa1a): located in, EXP PMID:30149017
